GO term: mRNA 5'-splice site recognition
Species: Arabidopsis thaliana
Database: Gene Ontology annotations
Description: Recognition of the intron 5'-splice site by components of the assembling spliceosome.
Identifier: GO:0000395
Synonyms: nuclear mRNA 5' splice site recognition; nuclear mRNA 5'-splice site recognition
Parent terms: is a mRNA splice site recognition; part of mRNA cis splicing, via spliceosome
Aspect: biological process
Evidence codes: IBA biological aspect of ancestor; IEA electronic annotation

Genes annotated directly (5):
- AT4G03120 (C2H2 and C2HC zinc fingers superfamily protein): involved in, IEA; IBA
- AT4G07135 (ncRNA): involved in, IEA
- PRP39 (Tetratricopeptide repeat (TPR)-like superfamily protein): involved in, IBA
- PRP39-2 (Tetratricopeptide repeat (TPR)-like superfamily protein): involved in, IBA
- U6acat (ncRNA): involved in, IEA
